Gene list: hsa-miR-548e
Species: Homo sapiens
Database: Harmonizome dataset TargetScan Predicted Conserved microRNA Targets
Description: microRNA 548e. microRNAs (miRNAs) are short (20-24 nt) non-coding RNAs that are involved in post-transcriptional regulation of gene expression in multicellular organisms by affecting both the stability and translation of mRNAs. miRNAs are transcribed by RNA polymerase II as part of capped and polyadenylated primary transcripts (pri-miRNAs) that can be either protein-coding or non-coding. The primary transcript is cleaved by the Drosha ribonuclease III enzyme to produce an approximately 70-nt stem-loop precursor miRNA (pre-miRNA), which is further cleaved by the cytoplasmic Dicer ribonuclease to generate the mature miRNA and antisense miRNA star (miRNA*) products. The mature miRNA is incorporated into a RNA-induced silencing complex (RISC), which recognizes target mRNAs through imperfect base pairing with the miRNA and most commonly results in translational inhibition or destabilization of the target mRNA. The RefSeq represents the predicted microRNA stem-loop. [provided by RefSeq, Sep 2009] (NCBI Entrez Gene Database, 100313921)
Link: http://www.targetscan.org/cgi-bin/targetscan/vert_70/targetscan.cgi?mirg=hsa-miR-548e
Set type: microRNA
Association: target gene-microRNA associations predicted using conserved miRNA seed sequences
Measurement: association by computational motif search

Genes (880):
LUC7L2 NIPBL ZFPM2 PAG1 SLC4A4 KLF9 TGFBR3 PIAS1 FGG TENT2 SOCS6 ZPLD1 HNRNPUL2 HYPK CSTF3 PMPCB PBX2 PCDH7 MSI1 CCNYL1 SOX15 TMT1A KMT2E ATF2 IREB2
TCF20 PKNOX1 PXDNL JAKMIP3 DMD PI4K2B ALKBH5 EHMT1 IER3IP1 TOP2B DDHD1 PITX2 RHOB TTC28 AKAP13 CWF19L2 OTUD6B PCGF6 MISO1 TAF4 SOX9 RPP30 HERC1 EIF1 CFHR5
LMO3 BBS5 TPBG ZFAND3 DIXDC1 NAB1 RNF207 AFG2A ANKRD11 KDELR3 DNM3 RNF7 TWNK GEMIN5 TAF5 AHDC1 PTBP2 ILF3 CCNA2 ARL6IP1 SMNDC1 POU4F1 MED4 EMC8 HACD3
CALM1 SETBP1 BHLHE22 PHC3 CAVIN4 PLPPR1 BAG2 TAB2 PTPN9 HCFC2 GGACT UGGT1 VTA1 TRAM2 SMARCD1 IL12B ECHS1 GIMAP2 CLINT1 VEZT CALB1 NSD3 NUDT12 ENY2 GNB2
NUFIP1 MSL2 KLHL15 FERMT2 PIGN SNRPD1 ARF1 ZFYVE28 NEMF CDK13 LPCAT3 TDG SUCO NSD2 IKZF2 ZYG11B PIKFYVE ESX1 PEX13 NIPA2 FBXW7 PHF12 INHBB ZNF608 SRSF1
SOWAHC CBX1 PIK3R3 RICTOR UBE2G1 GLIS1 JPH1 CDC42BPB GRIK2 UBR2 FZD3 IL6R WWC3 F2RL1 LATS1 NSUN5 HNRNPA3 MMAB UXS1 SERBP1 IFRD1 C6orf132 FLRT2 PTEN PI4KB
CSDE1 SAMD4A PPP3R1 PLEKHG7 KMT2D CKAP2L KANSL1 ZFHX3 CNEP1R1 VASH2 DSCAM GPC4 RYBP ZNF80 SLC30A1 SF3B3 ZBTB14 TRAPPC8 TXNRD1 ZNF280C NOG MYRIP EEF1A1 MAFB CELSR1
TMEM121 AZIN1 ZZZ3 BMI1 COMMD3-BMI1 CLEC5A CDYL THUMPD1 PPM1D MBD2 PCBP4 WTAP PRKAA2 CRMP1 VPS37A CD72 WNT16 RIC3 CDS2 IQCJ-SCHIP1 SCHIP1 DNMT3B ZNF106 ATRNL1 GJC1
DNAJA2 RAPGEF2 CPSF2 MATCAP2 TNRC6B SLC19A2 STK4 ANKRD12 TXLNA AFF3 ADGRB3 MVB12B CSNK1G1 UBE2L3 PSTPIP2 ZMYND19 CNTN4 GABPB1 TANC2 FAM168B FAT1 BAZ2A PARP16 ZNF148 HMGXB4
SLC5A3 NUDT11 MTPAP UHMK1 CTBP1 PAIP2 GORAB ZFP36L1 DR1 TIMP3 RAD51AP1 PTP4A1 TBC1D14 TSPAN2 SSH3 MCCC2 SPRED1 VASP FOXJ3 PPARA RPS27L BAIAP2L1 FOS PPP2R5E ERC2
TBP KLHL29 ALG13 MRGBP SYNDIG1L CANX YIPF6 OTX2 JMY AMFR RBMS1 TMEM248 EHF KHSRP ARL15 GLI3 CSNK1D RHOA TP53INP1 EIF2S2 SPSB1 LLGL2 CPNE8 ERAP1 IFT80
ATXN2 SAR1B CPEB1 MOSPD1 PPFIA2 RBM3 THAP3 RNF146 PIK3R1 C3orf38 UTP14C NREP DYNC1LI2 BCLAF3 NEK7 STOX2 RAB5B ACVR2B CNBP ABI2 SPTSSA TLNRD1 PXYLP1 SCAI GKAP1
ASB4 EIF4E TAFA5 KAT2B COG3 KDM4C CXCL14 ALX4 BCORL1 VEGFA HAPSTR1 MMGT1 PCDHA11 BCL11A NEMP1 PCDHA13 PCDHA12 NINL SYNCRIP PCDHAC2 SMAD4 GNAI1 PCDHA9 PCDHA8 PCDHA5
PCDHA4 PCDHA7 PCDHA6 PCDHAC1 PCDHA1 PCDHA3 PCDHA10 PCDHA2 RAD23A VEZF1 TRERF1 TRAPPC1 SFMBT1 SLC1A3 NFKBIA MEX3C NEXMIF ZNF572 SPATS2L C3orf62 SOCS7 CELF1 NUP188 YES1 SUN1
SCG2 MEX3D TET1 CDKN2AIP GJA1 RAB10 CEP85L LHX2 SLC26A4 PDS5B CDC42BPA ARCN1 PDSS2 CNTNAP2 CELF5 BLCAP TNRC18 STMN2 KDM6A ZFR SMARCAD1 MTDH SPRY2 SOS1 BAIAP2
FHDC1 RPRD1A TPBGL ANKRD33B ACIN1 SHC3 ARID2 ALS2 MEX3B FAM53C CTF1 GCLC RSBN1 SAMD7 TRPM7 VIM PNMA8A HMGN2 MYO5A GRIA3 CRACD DLX1 SPEN INPPL1 CHD6
FAM76A TAPT1 HMGN4 PPIG TBCCD1 RNPS1 SERTAD2 NAA15 TET2 RCC1 TMEM38B ACVR1B ADSS2 DTD2 TBL1X ST3GAL6 PCM1 CCAR1 ZMAT1 YAF2 TLK2 CFAP418 MAP6D1 LINC03122 CRTC3
SH2D4B PLEKHB2 SAMD12 BRWD3 B3GLCT LEPROT PSIP1 MLLT1 PCYT1B CTNND2 CNOT3 CAMTA1 YBX2 PCGF5 CTBP2 GALNT13 THAP2 GLIS3 MYT1L ADAMTS16 SET ERLIN2 ELAVL1 SLC25A22 DYNC2LI1
PTK2 CBX3 LARP1 GDF11 ZFHX4 MAPK4 SHPRH LCOR TERF2IP ZDHHC21 XYLT1 HMGCS1 CDV3 TAL1 CLTC TRAF6 NAMPT KTN1 RAB5A ARHGAP29 ZBTB33 REV1 MREG NRK DDB1
GABRG1 CDC14B COL1A1 CPD HMGN5 TOE1 NMNAT2 FKBP1A ARHGAP36 BDP1 INTS2 LRRC7 SHISA9 NUAK1 PCBP1 OCLN TIMELESS MYO1B TMEM167B TRPS1 MTUS2 ARPP19 MYB PATZ1 BACH2
NUP50 VAMP2 FAM120A WDTC1 MRPL52 PSEN2 GLCE CSRNP3 HMG20A RAPGEF5 UACA ZDHHC7 TOR1A WWC1 DUSP7 USP25 CPSF7 MID1IP1 SCD PCBP2 SMPD3 ZC3H12D SIRAL1 DESI2 TXNDC9
NOVA1 UGCG CLVS1 USB1 ARK2C SLU7 MIA2 KCNJ3 SPTLC3 BEND3 DYRK1A HIPK3 RBPMS PURB STAG2 SLC2A3 ZEB1 INSIG2 ARHGAP21 ZMYND11 SAR1A CYLD ZFAND5 IPPK GFPT2
WNK1 KRIT1 NDUFS1 ZNF664 DCLK2 ELOA DOT1L AKT1S1 FRMD4A DCP1A ADAMTS19 ARMC1 GPR137C GLS DAZ3 POU2F1 AEBP2 DAZ2 BCL2L15 DIO2 MBD6 DAZ1 SENP6 DAZ4 EPS15
URI1 FZD4 STYX CCDC88A SMAD5 TRIM67 NCOA7 PRUNE1 TBCEL MAML1 HDAC2 PPP1R14B PTBP1 SGMS2 TASOR SLC2A12 PEX5L MRGPRF PAX6 RTN4RL1 PNISR PAK4 HOXA3 TSC1 PCDHGA3
PCDHGA1 PCDHGA6 PCDHGA10 PCDHGB2 KAZN PCDHGB4 EVI5 PCDHGA8 PEA15 PCDHGC4 PCDHGA2 PCDHGB6 PCDHGB7 PCDHGC3 BTF3L4 PCDHGA7 PCDHGA9 PCDHGA5 SYT4 PCDHGB3 PCDHGB5 TUB PCDHGA11 PCDHGA4 PCDHGA12
PCDHGB1 LSM12 PCDHGC5 TTPA STAM2 CDK19 FAM107B SLC71A2 CAV1 CACNA1A UBN1 MCC RALB SLC16A1 SOX1 NFIB IFT81 CACNA1B CBLN2 STRBP COX15 ACOT13 RAN CLYBL ARHGEF12
KCNAB1 CSK HELZ HHLA2 MATR3 WWP1 AK4 TRMT9B SATB1 SGIP1 PRKAA1 LSAMP BEND6 GPR85 RAB39A MEIS2 USP34 ANP32A DGCR8 NOS1AP NBEA DNAJB14 PTPN5 ADCY2 CAV2
DPP8 ARHGAP39 SPCS2 TCF7L2 DIP2A CNNM2 GMEB2 FUT4 FOXD3 EFNB3 RBM24 NR2C2 VTI1A AP2B1 PIK3C2B SEC63 CUL5 SREK1 ANKRD17 EML6 RAD23B SIPA1L2 MSRB3 PARD6B DCAF7
ZNF618 ZSCAN30 HYCC1 SOX4 TGFBR1 SEC62 TRPC5 FOXA2 KCMF1 USP32 ATRX ZFX STIM1 SLC8A1 EYA4 ELL MDM4 AMER1 HIF1AN DCUN1D3 RAB2A APLF XRN1 SREK1IP1 CALML4
ZBTB39 FAM219B ERAP2 AP1S3 WNT5A INSIG1 PRRG4 MCTP2 SCAF11 DBT PDE7B YWHAZ MRPS14 TEAD1 USP31 IFIT5 CPEB3 ERBIN KCNC1 ZNF217 RNF44 ARFIP2 RASL10B EEF2K BCR
GID4 KLHDC10 LDB3 CXADR PHF14 SMG1 RNGTT FAM117B CCDC71L E2F2 ZDHHC23 GFPT1 C3orf70 NFAT5 MBNL1 SLC23A2 IPMK IL1R1 B3GNT7 CREB5 KANSL1L TMEM170B CPEB2 LRRC8C HECTD2
SEMA3A TAOK1 DHTKD1 ZNHIT6 PCLO EPOP GNS OSBPL8 NRARP LRATD1 FAM222B TENT4A SYT1 DDX3X ABCC1 SBNO1 INO80D ELAVL3 CNOT6L ENTPD1 NAA50 GAPVD1 FOXP2 LIN7C SELENOI
CLOCK MAP4K4 UBL3 NALF2 TFRC RMND5A GSK3B KPNA4 SLITRK4 ANKRD50 TBC1D15 KDM7A ARHGAP5 PMEPA1 CELF2 DCUN1D5 FGF5 RAP2C LONRF2 NFIA FGFR3 TOR1AIP2 ATXN1 PLCXD3 MIER1
C17orf75 KIF3B TMEM242 ARHGAP26 ZNF655 ELK4 ADCY5 FOXO3 DENND11 CACNA1C TMEM178B ZC3H12C ONECUT2 MTF1 CCDC50 ADAT2 ZNF516 MAF ATXN7 PHACTR2 CALU ANKRD52 PARVA NEGR1 MEF2D
CREB1 SLF2 BCL11B DCC RUBCN CLSPN SH3TC2 RAB22A DDX3Y SV2B APBA1 DLGAP2 CREBRF TRDMT1 ARFGEF3 ERG DNAAF9 ADAMTS5 TRABD2B MRPL30 KCTD12 NUFIP2 SLC39A14 ZBTB34 FOXK1
EXOC5 LMLN STXBP5L STAMBP XPR1
